# HOXC10 (homeobox C10)

Organism: Homo sapiens
Source: ChEA3 tissue library, heart
Content: genes co-expressed with the factor in samples of this tissue

Co-expressed genes (300):
XAGE5, RPL9P18, MYL12AP1, TUBBP1, BCL2L15, OR4A14P, NAP1L6P, TMEM132E, WAS, MORN3, RP11-553P9.1, GRIP1, MYO3A, ZNF670-ZNF695, ACSL6, MARCHF1, HEATR4, WASHC2FP, ZNF441, TCAF2, HAUS3, THAP7, FDXR, ERO1B, DIS3,
MTND6P4, C18orf54, ZNF969P, DTX2, SLC11A1, CH17-472G23.2, ENTR1, OMA1, SNRNP40, STAT5A, ZNF274, TCOF1, UEVLD, NLRX1, PDCD10, PDAP1, CCDC117, CHAF1A, KNG1, TRAPPC11, CMC2, FAAP20, SLC4A4, ATXN1L, MAML1,
CRBN, COPS3, ZDHHC21, CHAC1, KIF11, SYMPK, TUBGCP6, SART3, DOCK4, SPOP, DENND3, RNMT, DPP9, ELP2, IAH1, MTREX, RPA1, MTND5P10, RBM4, TTBK2, RRM1, VPS53, TASOR2, NCOA7, SOX4,
SETSIP, ITPR2, YIPF3, P2RY1, KCNJ2, PITRM1, DYM, RBM12B, UBFD1, HAGH, ZNF136, H2AC11, PM20D2, CUL3, RSU1, AHSA1, MIEF1, RALGAPB, RALBP1, ZBTB37, DHFR, PROX1, SAP18, TOR1AIP2, C19orf25,
HM13, TAF1D, IRS4, BAZ2B, GPR176, RPP14, GJC1, WASF2, SBF2, DHX15, P3H1, TMEM107, UBE2I, CD46, DMXL1, GNL3, IGF1R, GSTK1, SIK3, LYZ, TSLIG1, MDN1, PCSK5, GNPTAB, WDR26,
ZEB1, RBM3, SF1, NUSAP1, USP47, C6orf62, STIM1, OSMR, MRAS, LETM1, CINP, ERICH3, CCT3, IGHVII-30-43, FLOT2, MCAM, MKI67, HINT3, RPL17, CAPZA2, NOP56, PTPRJ, EIF4A1, HBA1, MCM4,
NSD1, CLU, CNOT1, ADD3, KPNB1, SNHG32, ZNF75A, RPS11, SCAND3, FANCG, CTC1, RPL36, UBAP2L, CCNL1, ADCY9, TSC22D1, MORF4L2, ACAT1, NRGN, GABARAP, CIRBP, RP11-643A5.1, CTD-2324A24.2, SOCS2P2, RP11-440D17.2,
OR51S1, AC136896.2, IGLVIV-59, OR51A5P, OR52J2P, RPL17P35, AC091069.1, SDAD1P3, OR51A6P, AC002127.2, OR51D1, FAM8A5P, DEFB107B, USP17L19, OR51F3P, RFC5P1, CTC-394G3.1, OR52A5, OR5AM1P, OR51A7, RP11-290L1.7, RPS19P6, DUTP3, RP11-146P2.1, AC007115.3,
AC062016.1, ATP6V0E1P4, CTD-2014N11.3, CTD-2206N4.1, DEFB107A, IGLJ7, OR2AS1P, OR51F5P, OR52E1, RAB28P4, RP11-200A13.3, RP11-309H21.4, RP11-341A22.1, RP11-463M14.1, RP11-554L12.3, RP11-654F3.1, TRAV7, WARS2P1, CTD-2210A23.1, RP11-440L16.1, AC106901.1, RP11-810F22.1, USP17L10, RPL29P29, OR51A2,
OR51F4P, RP11-189G24.2, RP11-292K15.1, MTCO3P10, NF1P12, USP9YP1, OR52Z1, XKRY, AC016907.2, RP11-362B23.1, PHB1P14, IFNA7, RP11-1396O13.22, RP11-84O12.3, SNRPGP11, AC152010.1, MTND4P3, AL662852.1, AL929561.1, BX248413.1, CR388407.1, CR547123.1, CR933783.1, OR51N1P, AB019438.66,
ABC12-47043100G14.2, ABC8-43014700C16.1, ABC9-43961700F1.1, ABHD17AP7, AC004386.3, AC005040.3, AC005042.1, AC005176.3, AC005626.3, AC005794.1, AC006070.12, AC006133.3, AC006335.10, AC006445.1, AC006499.9, AC007064.29, AC007136.1, AC007322.3, AC007322.5, AC007967.2, AC008622.1, AC008641.1, AC008746.10, AC008984.5, AC008984.6,
AC009121.1, AC009237.13, LINC03052, AC009237.6, AC009480.4, AC009491.1, AC009518.3, AC009892.2, AC009969.1, AC010086.5, AC010141.1, AC010141.6, AC010141.8, AC010154.2, AC010518.2, AC010518.3, AC011380.1, AC012363.1, AC015818.6, AC016734.1, AC018902.1, AC019185.3, AC022210.1, AC023274.4, AC026449.1
